Organism: Homo sapiens
Source: GenCC gene-disease validity submissions

Genes (1):
- RBSN (rabenosyn, RAB effector): supportive (autosomal recessive, Orphanet) PMID:29784638

Disease: severe congenital myelofibrosis-pancytopenia-intellectual disability-neurologic and ophthalmic abnormalities syndrome
Identifier: MONDO:0971137
